Organism: Homo sapiens
Source: ChEA3 tissue library, urinary
Content: genes co-expressed with the factor in samples of this tissue

Co-expressed genes (300):
NECTIN1, TRIM29, RARG, LY6D, LYPD3, P2RY2, LAD1, HR, GJB5, RHOV, PRICKLE3, KRT13, RAPGEFL1, PKP3, ANXA8, MMP28, PPP1R13L, DUOX1, DQX1, RIPK3, SACK1H, SFN, CDC42BPG, ANXA8L1, PROM2,
SYTL1, ZNF750, FXYD3, GNA15, MICALL1, IRF6, CAPNS2, GPC1, HES2, CAPN1, PITX1, LRATD1, KRT19, PHLDA3, CRYBG2, DUOXA1, SH3PXD2A, KRT4, TMEM79, ITGB4, SH3BP1, PKP1, KRT15, MAPK13, TTC22,
JUP, NOTCH1, POU2AF2, SMIM22, GM2A, REEP4, PGLYRP3, KRT5, ADGRF4, TINCR, ZBTB7C, DTX2, FUT3, EPN3, TFAP2C, GJB3, S100A9, SDC1, PTK6, PLEKHN1, TP63, RBBP8NL, LPCAT4, PGBDF, SACK1C,
SSH3, RNASEH2CP1, GPR87, CASP1P2, S100A14, SMCP, INPP5D, EVPL, SOX15, SLC25A5P4, LIMK2, PLEKHH3, RAB25, WNT10A, HEBP2, HS3ST6, TNK1, DUX4L7, KCNK7, CUL9, CORO2A, PERP, NBEAL2, SREBF1, C6orf132,
CYMP, TMEM229B, FABP5P7, FABP5, PDLIM1, TNS4, EHBP1L1, RP11-706C16.13, FOXN1, FABP12, CLMB, EPHA1, DSG3, CNOT12, HNRNPA1P33, TOM1L2, RP11-347H15.1, NHSL3, FAT2, KLF5, ALOX15B, ZNF185, PRYP3, HSPB1, FOXL2,
DUX4L8, GM2AP1, VSNL1, BICD2, MST1R, AC007742.3, ELOCP26, MALL, C22orf23, INAVA, CDY5P, CDY9P, RP11-34P13.16, CYCSP6, CTNND1, S100P, RAI1, NTF4, DDR1, S100A8, DGKA, ZBTB7A, SACK1F, LGALS7B, NOTCH3,
RP11-61D1.2, ADH7, MYH14, SDCBP2, RPS2P25, IER5, PTPRU, BARX2, ARHGAP23, CBLC, GBP6, DEF6, MYBPHL, ZBTB7B, TMBIM1, CERS3, CARD18, DSC3, CARD17P, PPL, FOXQ1, TP53AIP1, SYT8, AQP3, ESRP2,
KRT16P3, FGFR3, THEM6, BCL9L, HK1, PRY, SULT2B1, NXPH4, LPAR5, RP11-191A15.1, ZNF219, IL4R, GABRQ, WNT7B, ARHGAP27, RP11-754I20.1, CMIP, RPL31P53, JMJD7, MKNK2, SNX33, SPINT1, LGI3, TJP3, CRYBG1,
AC012078.2, PLEKHA7, SRC, EDARADD, MICAL2, CSTA, ALDH3B2, LRRC1, CBY2, RNPEP, GPR78, TRIM7, RP11-152F13.13, EHF, FAM110A, SEMA3F, BICDL2, VN1R21P, INPP1, MREG, FRMD8, RHOD, RP1-20N18.10, SEMA4B, CYSRT1,
AC093162.5, RP11-373A6.1, CDC50B, OTOP3, GIPC1, CNKSR1, CLEC2A, MEAK7, ITPKC, DUX4L20, DUX4L22, DUX4L23, DUX4L24, PACSIN3, ZDHHC5, CASP1, MARK2, ITPRIPL2, TMEM184A, EN1, PCDHB8, NIBAN2, KRT6B, IQANK1, MICALL2,
LAMB3, BAIAP2L1, CLIC3, MPZL2, PGLYRP4, PLCD3, NRARP, RAP2B, GJB4, CSTB, KRT16, RP11-368J22.2, SACK1B, TBC1D2, ARHGEF34P, LHX5, SPRR2C, OR7M1P, TNNI2, PLXNA1, ANXA1, RP11-404P21.8, CARS1P2, SERINC2, DSP,
PLCH2, TMEM40, PRKD2, LRP11, H3C4, CT45A10, SOX21, MFSD2A, IGFL1P1, FXYD5, TRERF1, H3C11, DUX4L50, RIPK4, GRHL2, RAB3D, CDCA4P2, LAMA5, CIMAP2, PRSS12, OVOL1, UNC93B1, IL20RA, PLCD1, LSR

Transcription factor: ZNF385A (zinc finger protein 385A)
